alimentary system
Caenorhabditis elegans, Alliance of Genome Resources curated wild-type expression

Identifier: WBbt:0005748
Parent terms: is a Organ system
Child terms with annotated genes: pharynx (2100); buccal cavity (7); anus (13); pharyngeal-intestinal valve (176); intestine (2610); rectum (573); cloaca (23); intestinal muscle (208)
Further genes annotated only to more specific terms: 3597

Genes expressed here (10):
- aly-2 (Chromatin target of PRMT1 protein C-terminal domain-containing protein): (L3 larva Ce, in situ reporter) PMID:22901814
- ama-1 (DNA-directed RNA polymerase II subunit RPB1): (L4 larva Ce, in situ reporter) PMID:22901814
- cbp-1 (Protein cbp-1): (Nematoda Life Stage, in situ reporter) PMID:24811939
- daf-12 (Nuclear hormone receptor HR3;Nuclear hormone receptor family member daf-12): (L2 larva Ce, in situ reporter) PMID:22901814
- eat-20 (Abnormal pharyngeal pumping eat-20): (Nematoda Life Stage, immunohistochemistry) PMID:10655217
- mep-1 (MOG interacting and ectopic P-granules protein 1): (L2 larva Ce, in situ reporter) PMID:22901814
- nac-1 (Sodium-dependent low-affinity dicarboxylate transporter 1): (Nematoda Life Stage, in situ reporter) PMID:12480943
- nac-3 (Sodium-dependent high-affinity dicarboxylate transporter 3): (Nematoda Life Stage, in situ reporter) PMID:12480943
- rcat-1 (C2H2-type domain-containing protein): (adult Ce, in situ reporter) PMID:22901814
- rib-1 (Exostosin-1 homolog): (all stages Ce, in situ reporter) PMID:28068429
